microcephaly 16, primary, autosomal recessive
Homo sapiens, GenCC gene-disease validity submissions

Identifier: MONDO:0014730

Genes (1):
- ANKLE2 (ankyrin repeat and LEM domain containing 2): moderate (autosomal recessive, Ambry Genetics); strong (autosomal recessive, Labcorp Genetics (formerly Invitae)) PMID:25259927 PMID:30214071; strong (autosomal recessive, PanelApp Australia) PMID:25259927 PMID:30214071
